RNA cap binding
Danio rerio, Gene Ontology annotations

Binding to a 7-methylguanosine (m7G) group or derivative located at the 5' end of an RNA molecule.

Identifier: GO:0000339
Parent terms: is a RNA binding
Child terms with annotated genes: RNA 7-methylguanosine cap binding (7); mRNA cap binding (2)
Aspect: molecular function
Evidence codes: IBA biological aspect of ancestor; IEA electronic annotation

Genes annotated directly (4):
- larp1 (La ribonucleoprotein 1, translational regulator): enables, IEA
- larp1b (La ribonucleoprotein 1B): enables, IEA
- ncbp3 (nuclear cap binding subunit 3): enables, IBA
- ncbp2 (nuclear cap binding protein subunit 2): enables, IEA

Further genes annotated to more specific terms (6):
eif4e3, eif4e1b, ago2, eif4ea, dcps, eif3d
